3p deletion syndrome
Homo sapiens, Enrichr library Rare Diseases GeneRIF ARCHS4 Predictions

Set type: genes associated with a disease
Resource: https://www.ncbi.nlm.nih.gov/gene/about-generif

Genes (200):
ABAT, ABI2, ADAMTSL3, ADGRB3, ADGRL3, ADGRV1, AGO3, AKAP11, AKAP6, AKAP9, AMER2, ANK2, ANK3, ANKRD12, ANKRD36, AP000769.1, ARHGAP21, ARHGAP5, ARID4A, ATAD2B, ATCAY, ATF7IP, ATP9A, ATRX, BAZ2B,
BLOC1S6, BLTP1, BPTF, BRWD1, C14orf132, CACNA2D1, CACNB4, CADM1, CADPS, CBX5, CCDC88A, CDK5R1, CDKL5, CEP170, CEP350, CEP97, CHD7, CHL1, CLASP2, COPG2, CRMP1, CSRNP3, CTNND2, CYSLTR1, DCHS2,
DCLK1, DCX, DDX6, DLG2, DPYSL2, DPYSL5, DRAXIN, DST, ELAVL4, ENAH, EPM2AIP1, F2RL3, FAM13C, FAT3, FBXO21, FNBP1L, FRRS1L, FSIP2, FUT9, FZD3, GDAP1, GNAQ, GPR137C, GRIA2, GRIN2B,
GSTA4, HOOK3, ILDR2, INTU, IRGQ, JAKMIP2, KALRN, KCNV1, KIAA1328, KIAA1549, KIDINS220, KIF1B, KIF21A, KIF3A, KMT2A, KPNA5, LSAMP, MAGI2, MAP1B, MAP2, MAPK10, MAPK8, MBD5, MCF2L2, MEIS2,
MIPOL1, MYCBP2, MYEF2, MYT1L, NBEA, NCAM1, NF1, NOVA1, NPAS3, NRCAM, NREP, NRXN1, NSD3, NTRK3, NUDT3, OR4F7P, PAK3, PCDHGC4, PCLO, PCM1, PDS5B, PGAP1, PHIP, PIK3R3, PJA2,
PNMA2, POGZ, POU3F2, POU3F3, PPFIA2, PPP1R9A, PTPRD, RAB3C, RALGAPA1, RBFOX2, REV3L, RFX3, RGS17, RO60, ROBO1, RP11-269G24.8, RP3-403A15.5, RPAP2, RSF1, RUFY2, RUFY3, RUNX1T1, SANBR, SBF2, SCAPER,
SCD5, SCG3, SCN1A, SCN3A, SEPTIN3, SFT2D2, SLC25A30, SLC28A2, SLC4A8, SPAG9, SSBP2, ST8SIA2, STOX2, SYNE2, SYT11, TAOK1, TCF4, TENM4, TMEM178B, TMOD2, TNKS, TRIM2, TTC3, TTLL7, TUBA1A,
TUBB2B, UBN2, UNC80, WDFY3, WSB1, WTIP, XKR4, XPR1, ZBTB20, ZBTB37, ZBTB8B, ZDBF2, ZDHHC21, ZFHX4, ZKSCAN1, ZNF264, ZNF445, ZNF462, ZNF532, ZNF536, ZNF587, ZNF704, ZNF713, ZNF793, ZNF891
